translational elongation
Candidozyma auris, Gene Ontology annotations

The successive addition of amino acid residues to a nascent polypeptide chain during protein biosynthesis.

Identifier: GO:0006414
Synonyms: translation elongation
Parent terms: is a macromolecule biosynthetic process; part of translation
Child terms with annotated genes: cytoplasmic translational elongation (5); translational frameshifting (1)
Aspect: biological process
Evidence codes: IEA electronic annotation

Genes annotated directly: acts upstream of or within, IEA (14):
- CJI97_005082
- CJI97_004210
- CJI97_004873
- B9J08_004147
- CJI97_003830
- CJI97_003683
- B9J08_003238
- CJI97_000712
- CJI97_000212
- CJI97_002578
- B9J08_004579
- CJI97_000932
- CJI97_003313
- CJI97_003325

Further genes annotated to more specific terms (5):
- B9J08_003756
- B9J08_003610
- CJI97_005470
- B9J08_001917
- B9J08_004999
